Organism: Rattus norvegicus
Source: miEAA, miRWalk GO mature

microRNAs (1):
- rno-miR-494-3p

microRNA set: GO0060688 regulation of morphogenesis of a branching structure
